Organism: Macaca mulatta
Source: Gene Ontology annotations
Aspect: biological process
Evidence codes: IEA electronic annotation

Genes annotated directly (3):
- CHRD (chordin): involved in, IEA
- ENG (endoglin): involved in, IEA
- PROX1 (prospero homeobox 1): involved in, IEA

Further genes annotated to more specific terms (2):
NOTCH1 TBX20

GO term: venous blood vessel morphogenesis
The process in which the anatomical structures of venous blood vessels are generated and organized. Veins are blood vessels that transport blood from the body and its organs to the heart.
Identifier: GO:0048845
Synonyms: venous morphogenesis
Parent terms: is a blood vessel morphogenesis; part of venous blood vessel development
Child terms with annotated genes: coronary vein morphogenesis (1); pulmonary vein morphogenesis (1)
